Organism: Candidozyma auris
Source: Gene Ontology annotations
Aspect: biological process
Evidence codes: IEA electronic annotation

Genes annotated directly: acts upstream of or within, IEA (5):
B9J08_003869, CJI97_001516, B9J08_002920, B9J08_001090, B9J08_000528

GO term: removal of superoxide radicals
Any process, acting at the cellular level, involved in removing superoxide radicals (O2-) from a cell or organism, e.g. by conversion to dioxygen (O2) and hydrogen peroxide (H2O2).
Identifier: GO:0019430
Synonyms: cellular detoxification of superoxide radicals; removal of O2-; removal of oxygen free radicals
Parent terms: is a superoxide metabolic process; is a cellular oxidant detoxification; part of cellular response to superoxide
